Organism: Caenorhabditis elegans
Source: WormEnrichr library GO Cellular Component AutoRIF
Set type: genes linked to the term through PubMed papers that mention both

Genes (14):
- tbb-4 (Tubulin beta-4 chain)
- xbx-1 (Cytoplasmic dynein 2 light intermediate chain 1)
- ifta-2 (Intraflagellar transport associated protein 2)
- che-13 (Intraflagellar transport protein che-13)
- mec-12 (Detyrosinated tubulin alpha-3 chain)
- dli-1 (Dynein light intermediate chain)
- tba-9 (Tubulin alpha chain)
- tba-6 (Tubulin alpha chain)
- ifta-1 (Anaphase-promoting complex subunit 4-like WD40 domain-containing protein)
- dyf-3 (Clusterin-associated protein 1 homolog)
- ocr-2 (Ion transport domain-containing protein)
- dyf-1 (Tetratricopeptide repeat protein 30 homolog)
- dyf-11 (TRAF3-interacting protein 1)
- osm-9 (Ion transport domain-containing protein)

Gene list: axonemal microtubule (GO:0005879)
